microRNA set: peptidyl-amino acid modification (GO:0018193)
Species: Mus musculus
Database: miEAA, GO Annotations indirect mature

microRNAs (7):
mmu-miR-27b-3p, mmu-miR-19b-3p, mmu-miR-27a-3p, mmu-miR-673-5p, mmu-miR-1894-3p, mmu-miR-223-3p, mmu-miR-301b-3p
